# CUCCCCC

Organism: Mus musculus
Source: miEAA, miRBase Seed family mature

microRNAs (1):
- mmu-miR-7045-3p
